Organism: Homo sapiens
Source: Enrichr library ARCHS4 IDG Coexp
Set type: genes whose expression correlates most with the named gene across public RNA-seq samples
Resource: http://amp.pharm.mssm.edu/archs4

Genes (299):
AASS, ABC14-864958H18.2, AC110926.4, AC144530.1, ACOXL, ADNP, AEBP2, ANAPC7, ANKRD10, ANKRD40, ANO5, ANP32E, ARF6, ARID2, ATG12, BAG4, BARD1, BCAT1, BDP1P, BOLA2P2, BROX, C18orf54, C1orf56, C2orf68, C6orf62,
CACUL1, CALM2, CAPZA1, CARMIL1, CASP2, CASP8AP2, CBR4, CBX5, CCDC138, CCNC, CDC42BPA, CEP162, CEP95, CFAP97, CHP1, CLPX, CNEP1R1, CNOT7, CNOT9, COMMD10, CPNE8, CRIPTO, CRIPTO3, CSNK1A1, CSNK2A2,
CSTF1, CXADR, DAAM1, DCAF13, DCLRE1C, DCP2, DCUN1D1, DCUN1D4, DDX6P2, DEFB108B, DNAJA2, DNAJC16, DNAJC3, DYNAP, EAF1, EFNA5, EIF1AD, EIF2S3, EIF4E, EIF4EP2, EIF5A2, ELOVL6, EMC2, ERO1A, ERO1B,
ERP44, ESCO1, ETNK1, EXOSC6, FAM110B, FAM117B, FAM171B, FAM184B, FAM76A, FNIP1, FOXL2NB, G3BP1, G6PC2, GABRB3, GAN, GPR137C, GTF2E1, HELLS, HIGD1A, HMGB1P41, HNRNPH1, IAH1, IDH1, IGDCC4, ING3,
INO80D, INS, INSR, JMY, KLHL28, KRT8P15, L1TD1, LCLAT1, LDHAL6CP, LGALSL, LIN7C, LSM12, LYSMD1, MAPK1IP1L, MARCHF6, MARCKS, MED21, MIER1, MIMS1, MMS22L, MOB1B, MORF4L1, MRLN, MRPL42, MTF2,
MTPAP, N4BP2L2, NAA15, NAE1, NANOG, NDUFA5, NDUFB10P2, NHSL1, NOP58, NPIPB9, NR6A1, NT5DC3, NUDT19, NUDT3, NUP155, NUP43, NXPH2, OCLN, PAFAH1B2, PAK1IP1, PALS2, PAN3, PAPOLA, PAX6, PCMTD1,
PCMTD2, PCNP, PDS5B, PER2, PFKFB2, PGGT1B, PHACTR2, PIP4K2A, PJA2, POGLUT1, POU5F2, PPIL4, PPP1CB, PPP2CB, PPP6R3, PRDX3, PRELID3B, PRPF39, PRXL2C, PSMB5, PSMD12, PTBP2, PTEN, PTPN4, RAB21,
RAB33B, RABGAP1L, RAP2B, RAP2C, REEP3, RGPD5, RGS9, RIN2, RO60, RP11-109N23.5, RP11-337A23.5, RP11-451O13.1, RP11-484D2.3, RP11-490K7.4, RP11-507M3.1, RP11-515E23.1, RP11-549L6.2, RP11-611O2.3, RP11-713H12.1, RP11-713H12.2, RP11-720N19.1, RP4-635E18.9, RP4-669P10.19, RP4-673D20.3, RPL36AP33,
RRAGD, RRP15, SALL4, SAMD8, SAR1A, SAR1B, SCG3, SCG5, SCGN, SCRN3, SEC22B, SENP5, SERINC5, SET, SETMAR, SHISAL2B, SINHCAF, SKA2, SKIL, SKP1, SLC30A7, SLC30A8, SLC39A10, SLU7, SLX4IP,
SMAD2, SMG1P5, SMU1, SNRPN, SPCS1, SPCS2P4, SPDYA, SRD5A3, SRGAP2C, SRP19, SRP9, SRPRB, SRSF10, SRSF3, SRSF6, SSR1, SSR4, STON2, STRN3, SUGT1, SUMO1, SYNJ2BP, TAS2R30, TBC1D24, TBK1,
TBL1XR1, TERF1, THAP5, THOC2, THRAP3, THUMPD1, TIAL1, TMED4, TMEM126B, TMEM170A, TMEM209, TMEM263, TMEM33, TMEM41B, TMTC3, TMX1, TOR1AIP2, TRA2A, TRAPPC2, TRAPPC3L, TRIM59, TRMT61B, TSC22D2, TSPYL1, TTC39C,
TVP23B, TXLNA, TYW5, UBA3, UBA6, UBE2W, UBE4A, VSIG10, WSB2, WTAP, XRRA1, ZC3H4, ZDHHC2, ZFX, ZIC2, ZNF121, ZNF280B, ZNF286A, ZNF662, ZNF774, ZNF814, ZNF826P, ZNF91, ZNF93

Set: TLK1 IDG kinase ARCHS4 coexpression
